# MP:0003985 renal fibrosis

Organism: Mus musculus
Source: Enrichr library MGI Mammalian Phenotype 2017
Set type: genes associated with a phenotype

Genes (14):
- Agtr1a (angiotensin II receptor, type 1a)
- Entpd1 (ectonucleoside triphosphate diphosphohydrolase 1)
- Hras (Hras proto-oncogene, GTPase)
- Kl (klotho)
- Man2a1 (mannosidase 2, alpha 1)
- Mtss1 (MTSS I-BAR domain containing 1)
- Nphp3 (nephronophthisis 3 (adolescent))
- Pkhd1 (polycystic kidney and hepatic disease 1)
- Pkd1 (polycystin 1, transient receptor potential channel interacting)
- Ptgis (prostaglandin I2 (prostacyclin) synthase)
- Umod (uromodulin)
- Uox (urate oxidase)
- Vav2 (vav guanine nucleotide exchange factor 2)
- Vav3 (vav guanine nucleotide exchange factor 3)
